Set: abnormality of femoral epiphysis
Species: Homo sapiens
Database: Harmonizome dataset HPO Gene-Disease Associations
Description: An anomaly of a growth plate of a femur. (Human Phenotype Ontology, HP_0006499)
Link: http://compbio.charite.de/hpoweb/showterm?id=HP:0006499
Set type: phenotype
Association: gene-phenotype associations by mapping disease genes to disease phenotypes
Measurement: association by data aggregation

Genes (28):
- ACAN (aggrecan)
- ADAMTSL2 (ADAMTS like 2)
- CCN6 (cellular communication network factor 6)
- CDC6 (cell division cycle 6)
- CHST3 (carbohydrate sulfotransferase 3)
- COL10A1 (collagen type X alpha 1 chain)
- COL11A1 (collagen type XI alpha 1 chain)
- COL11A2 (collagen type XI alpha 2 chain)
- COL2A1 (collagen type II alpha 1 chain)
- COMP (cartilage oligomeric matrix protein)
- CREBBP (CREB binding lysine acetyltransferase)
- DYM (dymeclin)
- GNPTG (N-acetylglucosamine-1-phosphate transferase subunit gamma)
- HSPG2 (heparan sulfate proteoglycan 2)
- IFT140 (intraflagellar transport 140)
- IHH (Indian hedgehog signaling molecule)
- KIF22 (kinesin family member 22)
- MATN3 (matrilin 3)
- PCNT (pericentrin)
- PLOD3 (procollagen-lysine,2-oxoglutarate 5-dioxygenase 3)
- RET (ret proto-oncogene)
- SBDS (SBDS ribosome maturation factor)
- SLC26A2 (solute carrier family 26 member 2)
- SLC39A13 (solute carrier family 39 member 13)
- SMARCAL1 (SNF2 related chromatin remodeling annealing helicase 1)
- TBX4 (T-box transcription factor 4)
- TRAPPC2 (trafficking protein particle complex subunit 2)
- TRPS1 (transcriptional repressor GATA binding 1)
